# Lopes-Maciel-Rodan Syndrome

Organism: Rattus norvegicus
Source: Rat Genome Database disease ontology annotations
Evidence codes: ISO sequence orthology

Genes annotated directly (1):
- Htt (huntingtin): ISO from OMIM; ISO from ClinVar PMID:25741868

Identifier: DOID:9000409
Synonyms: LOMARS
Parent terms: is a syndrome; is a Neurodevelopmental Disorders
